microRNA set: Dnmt3a
Species: Mus musculus
Database: miEAA, miRTarBase mature

microRNAs (13):
- mmu-miR-143-3p
- mmu-miR-17-5p
- mmu-miR-29a-3p
- mmu-miR-29b-3p
- mmu-miR-3074-1-3p
- mmu-miR-361-5p
- mmu-miR-370-3p
- mmu-miR-495-3p
- mmu-miR-511-5p
- mmu-miR-532-5p
- mmu-miR-541-5p
- mmu-miR-759
- mmu-miR-7b-5p
